# termination of mitochondrial transcription

Organism: Mus musculus
Source: Gene Ontology annotations
Aspect: biological process
Evidence codes: IBA biological aspect of ancestor; ISO sequence orthology; ISS sequence or structural similarity

A transcription termination process that completes the production of a primary mitochondrial transcript.

Genes annotated directly (3):
- Mterf1a (mitochondrial transcription termination factor 1a): involved in, ISS; IBA; ISO
- Mterf1b (mitochondrial transcription termination factor 1b): involved in, IBA; ISO
- Mterf2 (mitochondrial transcription termination factor 2): involved in, IBA

Identifier: GO:0006393
Synonyms: mitochondrial transcription termination; RNA transcription termination from mitochondrial promoter
Parent terms: is a mitochondrial RNA metabolic process; is a DNA-templated transcription termination; part of mitochondrial transcription
